Organism: Homo sapiens
Source: Harmonizome dataset GeneRIF Biological Term Annotations
Set type: biological term
Association: gene-biological term associations from literature-supported statements describing functions of genes
Measurement: association by literature curation

Genes (153):
ABCC4, ACLY, ADIPOQ, AHR, AKR1A1, AKR1B1, AKR1C1, AKR1C3, ALOX5, ANXA1, APP, AR, AREG, ARG1, BANP, BAX, BCL2, BTC, CAMP, CBR1, CCL2, CCL3, CD44, CD46, CD83,
CEBPB, CLDN4, COL2A1, CTNNB1, CXCL1, CXCL8, CXCL9, CYBB, CYP19A1, CYP24A1, DDIT3, EDN1, EGFR, EGLN1, EREG, ESR1, ESRRA, F2, F2R, F2RL1, FADS1, FADS2, FASLG, FGF2, FGFR1,
FLT1, FOXF1, GHSR, HAND2, HIF1A, HMOX1, HPGD, HPGDS, HSD3B2, HSF1, IDO1, IL10, IL11, IL13, IL1B, IL4, IL6, ITGA2, ITGB1, JAK1, JUN, JUND, KCNB1, KLF11, KNG1,
LEP, LPA, LYPLA2, MAP4K1, MAPK1, MAPK3, MAPK9, MAPKAP1, MIR146A, MMP1, MMP2, MMP3, MNX1, MUC5AC, MYD88, NAMPT, NCF1, NFKB1, NR2C2, NR5A2, P2RX7, P2RY2, PLA2G12A, PLA2G2E, PLA2G3,
PLA2G4A, PLCG1, POMC, PPARD, PPARG, PRKACA, PRKCA, PRKCE, PTEN, PTGDR, PTGDR2, PTGDS, PTGER1, PTGER2, PTGER3, PTGER4, PTGES, PTGES2, PTGES3, PTGFR, PTGIR, PTGIS, PTGS1, PTGS2, PVALB,
RAPGEF3, RARB, RASGRP4, RCAN1, RGS4, RIPK2, RPS6KA5, S100A8, SCGB1A1, SFTPA1, SLCO2A1, SOCS3, SOX4, SOX9, STAT1, STAT6, TBXA2R, TBXAS1, TGFB1, TIMP1, TLR3, TNF, TNFSF11, TREM1, VDR,
VEGFA, VIM, ZFP36

Gene set: prostaglandin
Naturally occurring compounds derived from the parent C20 acid, prostanoic acid. (Chemical Entities of Biological Interest Ontology, CHEBI_26333)
